# Stat4

Organism: Mus musculus
Source: miEAA, TransmiR Transcription factors precursor

microRNAs (81):
mmu-let-7f-2, mmu-mir-101a, mmu-mir-101c, mmu-mir-1192, mmu-mir-12181, mmu-mir-12197, mmu-mir-12201, mmu-mir-12205, mmu-mir-138-2, mmu-mir-142a, mmu-mir-148a, mmu-mir-15a, mmu-mir-15b, mmu-mir-16-1, mmu-mir-16-2, mmu-mir-1904, mmu-mir-191, mmu-mir-1927, mmu-mir-1931, mmu-mir-1964, mmu-mir-199a-2, mmu-mir-214, mmu-mir-21a, mmu-mir-23a, mmu-mir-24-2,
mmu-mir-26b, mmu-mir-27a, mmu-mir-28a, mmu-mir-3075, mmu-mir-3077, mmu-mir-3083b, mmu-mir-3091, mmu-mir-3098, mmu-mir-30d, mmu-mir-3101, mmu-mir-3113, mmu-mir-320, mmu-mir-3473d, mmu-mir-3473e, mmu-mir-423, mmu-mir-425, mmu-mir-5116, mmu-mir-5123, mmu-mir-5619, mmu-mir-5626, mmu-mir-6236, mmu-mir-6361, mmu-mir-6387, mmu-mir-6769b, mmu-mir-692-2,
mmu-mir-6921, mmu-mir-6922, mmu-mir-6927, mmu-mir-6929, mmu-mir-6939, mmu-mir-694, mmu-mir-6959, mmu-mir-6972, mmu-mir-6974, mmu-mir-698, mmu-mir-6990, mmu-mir-7001, mmu-mir-7012, mmu-mir-7015, mmu-mir-7024, mmu-mir-7031, mmu-mir-7044, mmu-mir-7058, mmu-mir-7069, mmu-mir-7074, mmu-mir-7226, mmu-mir-7653, mmu-mir-7671, mmu-mir-7672, mmu-mir-7675,
mmu-mir-7683, mmu-mir-8115, mmu-mir-874, mmu-mir-877, mmu-mir-9769, mmu-mir-98
